Curated Gene Ontology annotations of one organism
Evidence codes: EXP inferred from experiment

extracellular region (cellular component, GO:0005576)
- P82023 (Frenatin-4): located in, EXP PMID:9225251
- Q571V4 (Frenatin 3.1): located in, EXP PMID:15996792
- Q571V3 (Frenatin 4.1): located in, EXP PMID:15996792; located in, EXP PMID:27792198
- P82022 (Frenatin-2): located in, EXP PMID:9225251
- P56249 (Frenatin-3): located in, EXP PMID:9225251; located in, EXP PMID:15996792
- Q571V6 (Frenatin 1.1): located in, EXP PMID:15996792
- P82021 (Frenatin-1): located in, EXP PMID:9225251

Organism: Sandyrana infrafrenata
